# TG(14:0/20:1(11Z)/18:4(6Z,9Z,12Z,15Z))

Organism: Homo sapiens
Source: Harmonizome dataset HMDB Metabolites of Enzymes
Set type: metabolite
Association: protein-metabolite associations by manual literature curation
Measurement: association by literature curation

Genes (34):
- APOA1 (apolipoprotein A1)
- APOA4 (apolipoprotein A4)
- APOA5 (apolipoprotein A5)
- APOB (apolipoprotein B)
- APOC3 (apolipoprotein C3)
- APOE (apolipoprotein E)
- CD36 (CD36 molecule (CD36 blood group))
- CEL (carboxyl ester lipase)
- CES1 (carboxylesterase 1)
- CETP (cholesteryl ester transfer protein)
- CPT1A (carnitine palmitoyltransferase 1A)
- CPT1B (carnitine palmitoyltransferase 1B)
- CPT2 (carnitine palmitoyltransferase 2)
- DGAT1 (diacylglycerol O-acyltransferase 1)
- DGAT2 (diacylglycerol O-acyltransferase 2)
- LIPA (lipase A, lysosomal acid type)
- LIPC (lipase C, hepatic type)
- LIPE (lipase E, hormone sensitive type)
- LIPF (lipase F, gastric type)
- LIPG (lipase G, endothelial type)
- LPL (lipoprotein lipase)
- MGLL (monoglyceride lipase)
- MOGAT1 (monoacylglycerol O-acyltransferase 1)
- MOGAT2 (monoacylglycerol O-acyltransferase 2)
- MOGAT3 (monoacylglycerol O-acyltransferase 3)
- MTTP (microsomal triglyceride transfer protein)
- P4HB (prolyl 4-hydroxylase subunit beta)
- PLB1 (phospholipase B1)
- PNLIP (pancreatic lipase)
- PNLIPRP1 (pancreatic lipase related protein 1)
- PNLIPRP2 (pancreatic lipase related protein 2 (gene/pseudogene))
- PNPLA3 (patatin like domain 3, 1-acylglycerol-3-phosphate O-acyltransferase)
- PNPLA4 (patatin like domain 4, phospholipase and triacylglycerol lipase)
- SLC27A1 (solute carrier family 27 member 1)

Link: http://www.hmdb.ca/metabolites/HMDB42415
